# Hemochromatosis

Organism: Homo sapiens
Source: Harmonizome dataset CTD Gene-Disease Associations
Set type: disease
Association: gene-disease associations by manual literature curation
Measurement: association by literature curation

A metal metabolism disorder characterized by the accumulation of iron in various organs of the body. (Human Disease Ontology, DOID_2352)

Genes (12):
HFE, SLC11A2, AKR1D1, TFR2, HJV, BMP2, BMP6, SLC40A1, HP, HAMP, TNF, CP

Link: http://ctdbase.org/detail.go?type=disease&acc=MESH:D006432
